microRNA set: positive regulation of oxidative stress-induced intrinsic apoptotic signaling pathway (GO:1902177)
Species: Homo sapiens
Database: miEAA, GO Annotations indirect mature

microRNAs (39):
hsa-miR-10a-5p, hsa-miR-1224-5p, hsa-miR-1229-3p, hsa-miR-1289, hsa-miR-1296-5p, hsa-miR-1297, hsa-miR-141-3p, hsa-miR-193b-3p, hsa-miR-197-3p, hsa-miR-206, hsa-miR-218-5p, hsa-miR-26a-5p, hsa-miR-26b-5p, hsa-miR-29b-3p, hsa-miR-3198, hsa-miR-331-3p, hsa-miR-377-3p, hsa-miR-378a-3p, hsa-miR-383-5p, hsa-miR-3915, hsa-miR-4294, hsa-miR-4309, hsa-miR-4465, hsa-miR-4512, hsa-miR-4689,
hsa-miR-4751, hsa-miR-4796-5p, hsa-miR-498-5p, hsa-miR-5004-5p, hsa-miR-526b-5p, hsa-miR-5694, hsa-miR-5697, hsa-miR-615-3p, hsa-miR-6508-3p, hsa-miR-6858-5p, hsa-miR-6895-5p, hsa-miR-7160-3p, hsa-miR-924, hsa-miR-92b-3p
